AFDL
Caenorhabditis japonica, WormBase anatomy annotations

Amphid finger cell, neuron associated with amphid sheath

Identifier: WBbt:0003993
Parent terms: is a lateral ganglion left neuron; is a AFD; is a head neuron; is a embryonic cell; part of amphid left sensillum

Genes expressed here (1):
- Cjp-gcy-8 (Guanylate cyclase): WBPaper00046365
